IRF5 (interferon regulatory factor 5)
Homo sapiens, ChEA3 tissue library, retina

Content: genes co-expressed with the factor in samples of this tissue

Co-expressed genes (300):
ZNF408, MAPKAPK3, SYNGR2, NADK, HS1BP3, SKIC2, SND1, AP5Z1, SLC9A3, TMCO4, TMEM185B, BAK1, GSDMD, ACADS, SSH3, ANKS6, BTN2A2, AP5B1, LAMB2, PARP12, AGTRAP, MAF1, SMPD2, DMRTA1, IL17RC,
TTC7A, ST6GALNAC4, RPP25L, INPPL1, GRHPR, MAP3K11, RITA1, ATG2A, NUDT22, METTL27, INTS5, PPM1M, RNF135, TMEM140, GRN, CERS2, SLC3A2, SLC50A1, SLC8B1, CRAT, GLI4, ACAA1, ALDH1A3, TMEM150A, CTDSP1,
RELA, PLEKHM2, UNC93B1, B3GNT2, GALE, KCTD14, EPS8L2, MROH1, ARAP1, RHBDF2, CYREN, MIF4GD, CORO1B, PHLDB3, THAP4, ACSF2, DNM2, EXOC3, SPATA20, TMUB1, MTMR14, SURF1, TMEM115, ATP6V0E1, PGAP6,
UAP1L1, HSF1, GMPPA, RNPEPL1, TMEM102, COMMD5, CC2D1B, RPS6KB2, RER1, TMEM179B, FADS3, SCRIB, APEH, SPR, AGPAT2, HMGXB3, FBXO6, PARS2, RHOD, ZC3H3, RPN1, PRKD2, KRABD3, RPS18P9, APRT,
PAOX, XKR8, RETSAT, RNF123, IRF3, STYXL1, SPTLC1, PARP3, ZFPL1, SLC7A5, TKT, ABHD11, EPHB4, NR1H3, RTKN, DDOST, YIF1A, TMEM109, SLC35D2, HGH1, WDR81, BCAR1, NFKBIE, SDF4, COA4,
RAB32, CAT, CNOT12, CCDC71, POR, PIGT, TRADD, SUMF2, PSMB8, NLRX1, SLC12A4, SLC52A2, SLC71A2, DHRS3, KLHL21, CYB561D2, FBXL9P, EPOR, GSTK1, DCPS, ABHD14B, AIFM2, TBC1D9B, GMPPB, TM9SF1,
ZNF593, ANO7, KIAA2013, MAN2B1, SLC66A1, ASB6, BORCS8-MEF2B, TPRA1, STK16, FUCA2, DGKQ, MCCC2, UROD, MRPL2, TRIP6, NAPRT, SLC66A1LP, STT3B, SPATA12, PLEKHG3, CLCN7, SLC35C1, UNC45A, HM13, HMGCL,
HOMER3, GFUS, ALKBH4, DOLK, PSKH1, TMEM161A, SLC67A1, ZNF282, SCAMP2, CTDSPL, SLC35E4, CPLANE2, GPX1, ELOVL1, CHPT1, SLC39A1, SPNS1, NEU1, NOB1, THAP3, CPNE8, MRPL37, MOGS, NCKAP5L, PNPLA6,
SSNA1, POLL, IRF7, URAHP, BLVRB, IFI35, DPAGT1, HYAL3, MUL1, GBA1, ZNF581, ABCB8, MEN1, WDSUB1, NSMF, RPLP1, GCC1, SMAD3, EEF1D, TMEM35B, GALK1, FAM234A, GLB1L, NINJ1, MAN2A1,
GNG11, GCAT, RILP, SLC25A39, ADAM15, ANAPC2, WASF2, TBC1D13, SMOX, CRYZ, SHB, POMGNT1, STAP2, MGAT4B, MET, HSBP1L1, RPL23AP32, LSM10, FAM174C, CRTAP, B3GALT6, TLCD3A, ADAMTSL5, HLA-A, CPTP,
HACD1, GPRC5C, ADA, WNT9A, SLC9A1, PRICKLE3, CCDC74A, TMC6, MOCS1, TYSND1, COMT, OSGIN1, HFE, SIX5, GPX4, LHFPL2, RGL3, ERP29, GMDS, KIF1C, HPS1, CD63, SLC12A9, HOGA1, PTDSS2,
B4GALT7, AKT1S1, TRAF7, TNFRSF14, HLA-H, IPO4, MEPCE, ATP13A1, SNX8, TMEM129, RFLNB, YIPF2, ABHD4, NME4, TJAP1, SLC33A2, GNPDA1, CTNS, C8orf88, HIBADH, MCU, P4HB, ALDH4A1, BCAT2, DPH5
